M1 macrophage, Heart
Homo sapiens, CellMarker 2.0

Cell Ontology: CL:0000863
Papers: Single-Cell Transcriptome Analysis Reveals Dynamic Cell Populations and Differential Gene Expression Patterns in Control and Aneurysmal Human Aortic Tissue. Circulation 2020 (PMID 33017217)
Tissue: Heart
Condition: normal

Marker genes (3):
- IL1B (interleukin 1 beta): experiment (PMID 33017217)
- NFKB1 (nuclear factor kappa B subunit 1): experiment (PMID 33017217)
- TNF (tumor necrosis factor): experiment (PMID 33017217)
